Phenotype: Symblepharon
Species: Homo sapiens
Database: Human Phenotype Ontology gene annotations
Description: A partial or complete adhesion of the palpebral conjunctiva of the eyelid to the bulbar conjunctiva of the eyeball.
Identifier: HP:0430007
Synonyms: Eyelid adhesion to globe of eye; Eyelid stuck to eyeball
Parent terms: is a Abnormal eyelid morphology

Genes with this phenotype in their diseases (3):
- DDR2 (discoidin domain receptor tyrosine kinase 2): warburg-cinotti syndrome (OMIM:618175)
- FERMT1 (FERM domain containing kindlin 1): Kindler syndrome (OMIM:173650)
- LAMA3 (laminin subunit alpha 3): Laryngo-onycho-cutaneous syndrome (ORPHA:2407, frequent); laryngo-onycho-cutaneous syndrome (OMIM:245660, 1/6)
